COPS3
Homo sapiens, Harmonizome dataset Pathway Commons Protein-Protein Interactions

COP9 signalosome subunit 3. The protein encoded by this gene possesses kinase activity that phosphorylates regulators involved in signal transduction. It phosphorylates I kappa-Balpha, p105, and c-Jun. It acts as a docking site for complex-mediated phosphorylation. The gene is located within the Smith-Magenis syndrome region on chromosome 17. Two transcript variants encoding different isoforms have been found for this gene. [provided by RefSeq, Nov 2010] (NCBI Entrez Gene Database, 8533)

Link: http://www.ncbi.nlm.nih.gov/gene/8533
Set type: interacting protein
Association: protein-protein associations from low-throughput or high-throughput protein-protein interaction data
Measurement: association by data aggregation

Genes (831):
ABCF1, ABCF3, ABRAXAS2, ACACA, ACIN1, ACSL4, ACSS2, ACTA2, ACTB, ACTG1, ACTL6A, ACTN1, ACTR1A, ACTR2, ADNP, AFG2A, AFG2B, AGR2, AHNAK, AIMP1, ALYREF, AMBRA1, ANAPC1, ANKHD1, ANKRD13A,
ANKRD17, ANLN, ANPEP, ANXA11, ANXA2, ANXA7, AP1B1, AP3B1, AP3S1, APBB1IP, API5, AQR, ARAF, ARAP1, ARCN1, ARF1, ARF4, ARF5, ARFGEF2, ARHGAP1, ARHGDIB, ARHGEF1, ARHGEF2, ARID1A, ARRB1,
ASAH1, ATM, ATP6V1B2, ATP6V1H, ATR, ATRX, AURKA, AURKB, BABAM1, BABAM2, BAG6, BAZ1A, BCAS2, BCL7C, BCLAF1, BLM, BPNT1, BRD8, BRIX1, BTAF1, BTBD1, BTBD2, BTBD9, BUB1, BUB1B,
BUB3, BZW1, BZW2, C11orf58, CAND1, CAPG, CAPZA1, CAPZA2, CAPZB, CASP3, CBS, CCDC22, CCNB1, CCNT1, CCT2, CCT3, CCT4, CCT5, CCT6A, CCT7, CCT8, CD9, CDC16, CDC23, CDC27,
CDC5L, CDC73, CDK1, CDK12, CDK3, CDK9, CDKN2AIP, CEBPE, CEP170, CES2, CFL1, CHD1L, CHD3, CHD4, CHD7, CHD8, CHEK1, CHERP, CHUK, CKAP5, CKS1B, CLP1, CLPB, CLTA, CLTC,
CLTCL1, CNOT1, COASY, COG1, COG4, COG6, COP1, COPA, COPB1, COPB2, COPG1, COPG2, COPS2, COPS4, COPS5, COPS6, COPS7A, COPS7B, COPS8, COPS9, COPZ1, CPNE3, CPSF1, CPSF2, CPSF3,
CPSF4, CPSF7, CRBN, CSE1L, CSK, CSNK2A1, CSNK2B, CSTF3, CTNNA1, CTNNB1, CTTN, CUL1, CUL2, CUL3, CUL4A, CUL4B, CUL5, CYFIP1, DCAF1, DCAF10, DCAF11, DCAF12, DCAF15, DCAF16, DCAF4,
DCAF6, DCAF8, DCTN1, DCTN2, DCUN1D1, DDA1, DDB1, DDB2, DDIT3, DDX1, DDX17, DDX19A, DDX19B, DDX20, DDX21, DDX23, DDX39A, DDX39B, DDX3X, DDX41, DDX42, DDX46, DDX5, DEPDC7, DHX15,
DHX8, DHX9, DIAPH1, DIAPH3, DIDO1, DMAP1, DNAAF5, DNAJA1, DNAJC13, DNM1L, DNM2, DOCK1, DOCK2, DPF2, DRG1, DSP, DSTN, DTL, DTYMK, DYNC1H1, DYNC1I2, DYNC1LI1, DYNC1LI2, E2F1, EBNA1BP2,
ECPAS, EED, EEF1A1, EEFSEC, EFHD2, EFTUD2, EHD1, EHD4, EIF2S1, EIF2S2, EIF2S3, EIF3E, EIF3G, EIF3H, EIF3I, EIF3L, EIF4A1, EIF4A3, EIF4G2, EIF5B, ELAVL1, ELMO1, ELOB, ELOC, ENAH,
ENO1, EPB41L1, EPB41L2, EPPK1, EPS8L2, ERCC6, ERCC8, ESYT1, ETF1, ETV6, EXOC1, EXOC2, EXOC3, EXOC4, EXOC5, EXOC7, EXOSC10, EXOSC6, EZH2, EZR, FANCD2, FANCI, FANCM, FASN, FBXO11,
FBXO17, FBXO22, FBXO44, FBXO6, FBXO7, FBXW4, FBXW9, FEM1B, FEN1, FERMT1, FHOD1, FIG4, FIP1L1, FLNA, FLNB, FLNC, FNTB, FUBP1, FUS, FYTTD1, G3BP2, G6PD, GAPDH, GATAD2A, GATAD2B,
GCN1, GDI1, GEMIN2, GEMIN4, GEMIN6, GEMIN7, GLMN, GNA14, GNE, GPA33, GPN1, GPS1, GRWD1, GSDME, GSPT1, GTF2I, GTF3C1, GTF3C2, GTF3C3, GTF3C4, GTPBP4, GULP1, HBS1L, HDAC1, HDAC2,
HDLBP, HELLS, HIP1R, HIRA, HLA-B, HLTF, HMGB1, HNRNPA0, HNRNPA1, HNRNPA2B1, HNRNPA3, HNRNPAB, HNRNPC, HNRNPD, HNRNPF, HNRNPH1, HNRNPK, HNRNPM, HNRNPR, HNRNPU, HSP90AA1, HSP90AB1, HSP90B1, HSPA12A, HSPA5,
HSPA8, HSPB1, HSPD1, HTATSF1, HUWE1, IK, IKBKB, IKBKG, ILF2, ILF3, ILK, INTS1, INTS12, INTS13, INTS3, IPO4, IPO5, IPO9, IQGAP1, IQGAP2, IQGAP3, IRF5, ITGB2, JUN, KCTD3,
KDM1A, KHDRBS1, KIF11, KIF21A, KIF27, KIF2C, KIF4A, KIF5B, KIFBP, KLC4, KLHL13, KLHL15, KLHL18, KLHL20, KLHL22, KLHL24, KLHL42, KLHL8, KLHL9, KMT2D, KNTC1, KPNA1, KPNA2, KPNB1, KTI12,
LAP3, LASP1, LDHA, LDLRAP1, LGALS4, LIMS1, LMNA, LRP2BP, LRR1, LRRC14, LRRC40, LRRC47, LRWD1, LTN1, LUC7L2, MAD1L1, MAGED2, MAP2K2, MAP2K3, MAP2K7, MAP7, MAPK3, MAPK8, MATR3, MAX,
MBD3, MDN1, MED4, METTL13, MINPP1, MLF1, MLH1, MLKL, MORF4L1, MORF4L2, MRE11, MROH1, MSH2, MSH6, MSN, MTA2, MVB12A, MVP, MX1, MYC, MYH11, MYH14, MYH9, MYL12B, MYL6,
MYL6B, MYO15B, MYO1B, MYO1C, MYO1E, MYO1F, MYO6, NACC1, NADSYN1, NAP1L1, NBN, NCAPD2, NCAPG, NCAPH, NCKAP1, NCOR1, NCOR2, NDC80, NEDD4, NEDD8, NELFB, NELFCD, NFIC, NFKBIA, NIBAN2,
NIPBL, NOLC1, NONO, NPM1, NR2C2, NR2F2, NR2F6, NSF, NSUN5, NTPCR, NUCLEOLIN, NUDC, NUF2, NUP153, NUP155, NUP37, OLA1, ORC2, ORC3, OSBP, OXSR1, PAAF1, PABPC1, PABPN1, PAGE1,
PAICS, PAK1, PAK4, PARP4, PARVA, PARVB, PAXIP1, PBRM1, PCBP1, PCBP2, PCF11, PCNA, PDCD6, PDCD6IP, PDIA3, PDLIM7, PDXK, PELP1, PFKFB2, PFKL, PFKM, PFKP, PHGDH, PHYH, PICALM,
PIK3R4, PIP4K2C, PKM, PKN2, PKP3, PLA2G4A, PLCD3, PLEC, PLEK2, PLIN3, PLK1, PLRG1, PLS1, PNN, POGZ, POLD1, POLE, POLR1C, POLR2A, POLR2E, PPIA, PPIB, PPP1CA, PPP2R1A, PPP2R1B,
PRDX1, PRKAG1, PRKCA, PRKDC, PRPF19, PRPF40A, PRPF6, PRPF8, PRPS2, PSMA7, PSMC1, PSMC2, PSMC3, PSMC4, PSMC5, PSMC6, PSMD1, PSMD10, PSMD11, PSMD12, PSMD13, PSMD14, PSMD2, PSMD3, PSMD5,
PSMD6, PSMD7, PSME3, PTBP1, PTER, PTGS2, PUF60, PUM2, PURA, PWP1, PYGB, RAB10, RAB11A, RAB11B, RAB5B, RAB5C, RAB7A, RAC1, RAC2, RACGAP1, RACK1, RAD18, RAD21, RAD50, RAE1,
RAF1, RALY, RAN, RANBP2, RANGAP1, RBBP4, RBBP5, RBBP7, RBM10, RBM14, RBM15, RBM17, RBM39, RBM4, RBM45, RBMX, RBX1, RCC2, RCN1, RCOR1, RFC2, RFC3, RFC4, RFC5, RIF1,
RING1, RIOK1, RNF2, RNF20, ROCK2, RPL12, RPL13, RPL19, RPL22, RPL23A, RPL3, RPL31, RPL36, RPL4, RPL7A, RPL8, RPLP0, RPS14, RPS18, RPS19, RPS25, RPS3, RPS6KA4, RPS6KB2, RSU1,
RTCB, RUVBL1, RUVBL2, SART1, SCP2, SCYL2, SEC23A, SEC23B, SEC31B, SEH1L, SEPTIN2, SEPTIN7, SEPTIN9, SERBP1, SERPINB1, SERPINB6, SET, SETX, SF3A1, SF3A3, SF3B1, SF3B2, SF3B3, SF3B4, SFPQ,
SGTA, SHKBP1, SHOC2, SHROOM3, SKP1, SKP2, SMARCA2, SMARCA5, SMARCAD1, SMARCB1, SMARCC1, SMARCC2, SMARCD1, SMARCE1, SMC1A, SMC2, SMC3, SMC4, SMCHD1, SMG1, SMN2, SND1, SNRNP200, SNRNP40, SNRNP70,
SNRPB2, SNRPD3, SNUPN, SNW1, SNX2, SOX2, SPTAN1, SPTBN1, SQSTM1, SRP14, SRP19, SRP54, SRP68, SRP72, SRRM1, SRRM2, SRSF1, SRSF11, SRSF2, SRSF3, SRSF5, SRSF6, SRSF7, ST13P4, STAG1,
STARD10, STAT1, STAT3, STRN3, SUGT1, SUMO1, SUPT16H, SUPV3L1, SYMPK, SYNCRIP, TAF1, TAF12, TAF9, TAGLN2, TALDO1, TAOK1, TARDBP, TBL1XR1, TCP1, THOC1, THOC2, THRAP3, TIAL1, TKFC, TLN1,
TMPO, TNPO1, TOR1AIP2, TOX4, TP53, TP53I3, TPM3, TPT1, TRAP1, TRIM28, TRIP12, TRIP13, TRPC4AP, TRUB1, TSG101, TTC39B, TTK, TUBA3E, TUBA4A, TUBB, TUBB1, TUBB3, TUBB4B, TUBG1, TUBGCP2,
TUBGCP3, TUFM, TULP3, TWF1, U2AF1, U2AF2, U2SURP, UBA1, UBA5, UBC, UBE2M, UBE2N, UBE2O, UBE2Q1, UBL4A, UBQLN1, UBXN1, UCHL3, UCHL5, UNC45A, UNG, UPF1, UPF2, USP39, USP48,
USP9Y, VAC14, VASP, VCP, VIM, VPS33B, VPS35, VRK1, VSNL1, WAPL, WDR11, WDR18, WDR33, WDR5, WDTC1, WIZ, WRAP73, XPO1, XPO5, XPO6, XPO7, XPOT, XRCC6, XRN2, YBX3,
YTHDC2, YY1, ZNF326, ZNF638, ZW10, ZYG11B
